Organism: Xenopus laevis
Source: Alliance of Genome Resources disease annotations
Evidence codes: IEA electronic annotation

Associated genes (1):
- marchf6.L (membrane associated ring-CH-type finger 6 L homeolog): implicated via orthology, IEA based on MARCHF6 (Hsa)

Disease: familial adult myoclonic epilepsy 3
A familial adult myoclonic epilepsy characterized by onset between 10 and 40 years of age of cortical tremor, mainly affecting the hands and voice that has material basis in a heterozygous 5-bp repeat expansion in the MARCHF6 gene on chromosome 5p15.2.
Identifier: DOID:0111695
Synonyms: FAME3; familial cortical myoclonic tremor and epilepsy 3; familial cortical myoclonic tremor with epilepsy 3; FCMTE3
Parent terms: is a autosomal dominant disease; is a familial adult myoclonic epilepsy
